Disease: cerebrocostomandibular syndrome
Species: Homo sapiens
Database: GenCC gene-disease validity submissions
Identifier: MONDO:0007301

Genes (1):
- SNRPB (small nuclear ribonucleoprotein polypeptides B and B1): moderate (semidominant, Ambry Genetics); strong (autosomal dominant, Ambry Genetics); strong (autosomal dominant, Labcorp Genetics (formerly Invitae)) PMID:166488 PMID:2447952; supportive (autosomal dominant, Orphanet) PMID:25047197; 2 more
